# Sebaceous Nevus Syndrome and Hemimegalencephaly

Organism: Homo sapiens
Source: Rat Genome Database disease ontology annotations
Evidence codes: IAGP association of genotype and phenotype

Genes annotated directly (2):
- KRAS (KRas proto-oncogene, GTPase): IAGP from ClinVar PMID:11668624; IAGP from ClinVar PMID:15696205; IAGP from ClinVar PMID:16474404; 1 more
- NRAS (NRAS proto-oncogene, GTPase): IAGP from ClinVar PMID:12727991; IAGP from ClinVar PMID:19681119

Identifier: DOID:9002650
Parent terms: is a linear nevus sebaceous syndrome; is a Hemimegalencephaly
